# sulfite oxidation

Organism: Homo sapiens
Source: Biocyc, Enrichment Map gene sets

Genes (1):
SUOX

Identifier: PWY-5326
